Organism: Danio rerio
Source: ZFIN single-gene phenotypes, by affected structure or process
Aspect: biological process

Genes whose perturbation gives this phenotype (1):
- selenoh (selenoprotein H): (disrupted) selenoh<hi2737Tg/hi2737Tg>; zf129Tg ZDB-PUB-160903-3

Phenotype: intestinal epithelial cell development
The process whose specific outcome is the progression of a columnar/cuboidal epithelial cell of the intestine over time, from its formation to the mature structure.
Identifier: GO:0060576
Parent terms: is a columnar/cuboidal epithelial cell development; part of intestinal epithelial cell differentiation
